microRNA set: mir-6635
Species: Gallus gallus
Database: miEAA, miRBase Family precursor

microRNAs (2):
gga-mir-6635-1, gga-mir-6635-2
